phosphatidylinositol 3-kinase complex
Danio rerio, Gene Ontology annotations

A protein complex capable of phosphatidylinositol 3-kinase activity and containing subunits of any phosphatidylinositol 3-kinase (PI3K) enzyme. These complexes are divided in three classes (called I, II and III) that differ for their presence across taxonomic groups and for the type of their constituents. Catalytic subunits of phosphatidylinositol 3-kinase enzymes are present in all 3 classes; regulatory subunits of phosphatidylinositol 3-kinase enzymes are present in classes I and III; adaptor proteins have been observed in class II complexes and may be present in other classes too.

Identifier: GO:0005942
Synonyms: 1-phosphatidylinositol 3-kinase complex; phosphoinositide 3-kinase complex; PI3K complex
Parent terms: is a transferase complex, transferring phosphorus-containing groups; is a membrane protein complex; part of extrinsic component of membrane
Child terms with annotated genes: phosphatidylinositol 3-kinase complex, class III (3); phosphatidylinositol 3-kinase complex, class I (8)
Aspect: cellular component
Evidence codes: IBA biological aspect of ancestor; IEA electronic annotation

Genes annotated directly (4):
- pik3ca (phosphatidylinositol-4,5-bisphosphate 3-kinase, catalytic subunit alpha): part of, IEA
- pik3cb (phosphatidylinositol-4,5-bisphosphate 3-kinase, catalytic subunit beta): part of, IBA
- pik3r6b (phosphoinositide-3-kinase regulatory subunit 6b): part of, IBA
- zgc:158659 (zgc:158659): part of, IEA

Further genes annotated to more specific terms (9):
- pik3r3b (phosphoinositide-3-kinase, regulatory subunit 3b (gamma))
- pik3r5 (phosphoinositide-3-kinase, regulatory subunit 5)
- pik3r1 (phosphoinositide-3-kinase, regulatory subunit 1 (alpha))
- pik3cg (phosphatidylinositol-4,5-bisphosphate 3-kinase, catalytic subunit gamma)
- si:rp71-17i16.5 (si:rp71-17i16.5)
- becn1 (beclin 1, autophagy related)
- atg14 (autophagy related 14)
- uvrag (UV radiation resistance associated gene)
- pik3r3a (phosphoinositide-3-kinase, regulatory subunit 3a (gamma))
